heparin binding
Escherichia coli K-12, Gene Ontology annotations

Binding to heparin, a member of a group of glycosaminoglycans found mainly as an intracellular component of mast cells and which consist predominantly of alternating alpha-(1->4)-linked D-galactose and N-acetyl-D-glucosamine-6-sulfate residues.

Identifier: GO:0008201
Parent terms: is a glycosaminoglycan binding; is a sulfur compound binding
Aspect: molecular function
Evidence codes: IDA direct assay

Genes annotated directly (1):
- elfC (putative fimbrial usher protein ElfC): enables, IDA PMID:27323865
